Organism: Bos taurus
Source: Gene Ontology annotations
Aspect: biological process
Evidence codes: IBA biological aspect of ancestor; IEA electronic annotation; ISS sequence or structural similarity

Genes annotated directly (11):
- DPYSL2 (dihydropyrimidinase like 2): involved in, ISS
- EHD1 (EH domain containing 1): involved in, IEA; ISS; IBA
- EQTN (equatorin): involved in, IEA; IBA
- MICALL1 (MICAL like 1): involved in, ISS
- MYO6 (myosin VI): involved in, IBA; IEA
- RAB5A (RAB5A, member RAS oncogene family): involved in, ISS; IBA
- RAB5B (RAB5B, member RAS oncogene family): involved in, IBA; IEA
- RAB5C (RAB5C, member RAS oncogene family): involved in, IEA; ISS
- SCARA5 (scavenger receptor class A member 5): involved in, ISS; IEA
- SNX33 (sorting nexin 33): involved in, IEA; IBA
- SYP (synaptophysin): involved in, ISS

Genes annotated directly: involved in, IBA (23):
SH3GLB1 MYO1A MYO1D MYO1F MYO7A RHOV MYO5C MIB1 ATP9B SH3GL1 RAB20 SH3GLB2 DENND1B RHOU PPT1 EHD4 CDC42 REPS1 EPS15L1 ATP9A MYO1C DENND1C PIK3C3

Genes annotated directly: involved in, IEA (27):
ATP6V1H, RABEP2, BIN1, CLN3, SNX9, SH3GL3, NECAP1, BIN3, FNBP1, HIP1, FCHO2, FCHO1, INPPL1, RAB22A, DNM3, PICALM, STON1, LRP8, HIP1R, STON2, PIK3C2A, DNM2, RAB1A, EEA1, RABEP1,
NECAP2, LRRK2

Further genes annotated to more specific terms (167):
EPS15, LYVE1, MYH9, SNCB, TREM2, FCMR, SNCA, RAMP2, GRB2, HMMR, LRP1, DOCK2, HGS, ARRB1, GAK, NCF2, ARHGAP25, DRD3, AP3B2, GPR107, XKR8, ADRB2, CD36, CXCL8, SNAP91,
LRP2, EPN1, TMEM108, SCARB2, SNX5, WASF1, RAC1, IFNG, SCARB1, NLGN3, PACSIN1, GRK2, JMJD6, HSPA8, LRSAM1, LDLRAD3, CD9, IL10RA, GRK4, SNCG, GSN, CLEC9A, ITGB1, PYCARD, PLA2R1,
LDLR, AP2M1, AP2A2, CLCN2, CD81, CLTC, AP3M2, TYROBP, INPP5F, SYNJ1, LEPR, CORO1A, TICAM2, AP2B1, SDC1, NEURL3, XKR6, ALOX15, APOE, PECAM1, COLEC12, PIKFYVE, RAB7A, ITGAV, AMN,
ARRB2, SCRIB, SGIP1, RAB7B, A0AAA9TVE3, ARR3, CLTA, VAMP7, FCER1G, SYNJ2, ENTHD1, ARHGAP12, RAB11FIP2, TMEM175, NEDD4, ADGRB1, HMGB1, F1MKZ6, CALM2, NR1H3, ARL8B, PLXNB2, CXCL16, CAV1, AP3M1,
MYO1G, STAB2, MST1R, RAB31, ANXA11, SLC9B2, ABL1, OPHN1, SNX17, TFR2, CAV2, CLTB, F1ML34, LOC518526, NCF4, AGER, TYRO3, LY75, LOC529992, DNM1, VAMP2, TGM2, XKR7, CLEC7A, TPCN2,
RAB34, DNAJC6, LEP, SIGLEC1, SNX1, ITSN1, XKR4, DNASE2, RNASEK, VLDLR, FCGR1A, AIF1, ARHGEF37, FCGR3A, MESD, THBS1, RAB39A, ANXA1, DNAJC13, LTAP1, TFRC, MX1, SH3BP1, AP2S1, SAG,
LMBRD1, MX2, MAPKAPK3, MSR1, AXL, LMBR1L, GAS6, MERTK, KCNN4, RAMP3, TM9SF4, CALCRL, FNBP1L, TIMD4, SORL1, ITGB2, SYK

GO term: endocytosis
A cellular process in which cells take up external materials or membrane constituents by the invagination of a part of the plasma membrane to form a new membrane-bounded vesicle.
Identifier: GO:0006897
Synonyms: endocytic import into cell; vesicle endocytosis
Parent terms: is a import into cell
Child terms with annotated genes: receptor-mediated endocytosis (94); pinocytosis (7); phagocytosis (64); ubiquitin-dependent endocytosis (4); presynaptic endocytosis (24); postsynaptic endocytosis (4)
